Actr1a
Mus musculus, miEAA, NPInter mature

microRNAs (19):
- mmu-miR-106b-3p
- mmu-miR-134-5p
- mmu-miR-17-3p
- mmu-miR-1894-3p
- mmu-miR-1931
- mmu-miR-1945
- mmu-miR-1950
- mmu-miR-1962
- mmu-miR-1966-5p
- mmu-miR-20b-3p
- mmu-miR-291a-3p
- mmu-miR-296-3p
- mmu-miR-302a-3p
- mmu-miR-302d-3p
- mmu-miR-453
- mmu-miR-455-3p
- mmu-miR-485-3p
- mmu-miR-682
- mmu-miR-98-5p
